GO term: estrone sulfotransferase activity
Species: Rattus norvegicus
Database: Gene Ontology annotations
Description: Catalysis of the reaction: 3'-phosphoadenosine 5'-phosphosulfate + estrone = adenosine 3',5'-bisphosphate + estrone 3-sulfate.
Identifier: GO:0004304
Synonyms: estrone sulphotransferase activity
Parent terms: is a sulfotransferase activity
Aspect: molecular function
Evidence codes: IDA direct assay; IEA electronic annotation; ISO sequence orthology

Genes annotated directly (1):
- Sult1e1 (sulfotransferase family 1E member 1): enables, IDA PMID:7857871; IEA; ISO
